Transcription factor: ZNF181 (zinc finger protein 181)
Species: Homo sapiens
Database: ChEA3 tissue library, upper GI
Content: genes co-expressed with the factor in samples of this tissue

Co-expressed genes (300):
SIGLECL1, RPL12P36, CTD-2587H24.1, RPS4XP9, NUP210L, ATP5PBP1, A1CF, RPL22P19, RPL36AP33, ATP6V0E1P1, RPL7P36, SLC47A1, ZXDB, SIX2, EYA4, ZFP69, COL6A4P2, CNTNAP5, NBPF17P, CDC7, SCAND3P1, UBE2V1P2, AL590762.6, AL360294.1, FRG1BP,
ZFP37, MAP7D3, OSGEP, ART5, TREH, NBEAP1, KCNK17, C10orf88, RPL21P116, FAM180A, ZNF407, NOTCH2NLA, RPL15P18, CTH, ULK4P1, NSUN7, IFT70B, DYRK1B, RPL12P33, USP27X, EPB41L2, PIGK, ACKR1, AC069542.1, SNCAIP,
PHB1P4, NDUFA9, CH17-53B9.2, NUTF2P6, SSC5D, EEF1E1-BLOC1S5, RHOBTB3, CTB-47B8.1, RPS23, LGALS14, HUS1B, MTCO3P21, LANCL2, RP11-526D8.11, CTD-2576F9.1, RPS3A, TMEM263, ZNF236, SYT15, RPS10P2, DMGDH, TAF10, RP11-179H18.5, HEMK2, RPS3AP44,
YY2, COX15, ROBO1, COX19, SPMIP11, RP11-963H4.2, UTP11, SEPTIN11, SEPHS1, RPL7P44, PINX1, CTRC, TXNDC15, NFIB, SLC31A2, RAB8A, AC108925.1, KAZALD1, CRYZ, SPATA31A7, RAB9A, C6orf120, SLC22A25, TTC3P1, RP11-23E10.4,
PABPC4L, RP1-272E8.1, RP11-106M7.4, SHOC1, RPL23AP37, BDH2, CTD-2545M3.6, FAHD2A, LMO2, PREX2, AC006026.1, PDCL, AC013429.5, BDNF, LEP, MUSTN1, CABP1, SOHLH2, FAM169BP, ZNF254, PFN1P2, PRKCA, CACNB1, CTD-2547L16.3, CALCRL,
ZNF732, NPIPP1, AL353898.1, RP11-48B14.1, HOXA6, RPL5P24, GCNT7, GOLGA8T, THAP9, RP11-462B18.1, ADAMTS8, AC022182.2, IGSF6, RP11-20O24.1, FBXO4, AC009302.2, BX004987.1, NCMAP, SMIM15, TMED7-TICAM2, ZNF248, KDM6A, PKN2, EEF1B2P6, ANKHD1,
NBPF19, CD248, ZNF587P1, CYP27C1, NDUFA9P1, GNPDA1, ZIK1, RP11-99A14.1, ZNF575, MRPL45, ADRB3, COIL, ZC3H11A, SUCO, NTN5, FAM204A, RPL9P32, NPHP3, KCNN3, TSHZ3, CASP9, ZNRD2, RPL22, RP11-434D2.9, SFR1,
ZCRB1, PPP1R11, XAGE5, RP11-667M19.1, CACHD1, AC073264.10, ZEB2, AC105339.1, ZNF558, HSD17B7P2, FBXO3, FGD3, CUL4B, EPOR, GTSF1, RAB13, SAYSD1, VGLL3, ST7L, COL16A1, ST6GALNAC3, RP11-340I6.4, EXOSC7, MIOX, RP11-47G4.1,
CTD-2533K21.1, COL23A1, MCEE, ZNF22, RP11-310N16.1, LAMTOR5P1, TRIM5, WDR73, FAM86GP, SEC22A, RP3-522D1.2, HSPD1P11, HMGN1P38, MPLKIP, SIX4, RAB24, RAD1, ZNF134, PBOV1, CXorf58, RP4-728D4.3, PCDH7, RPL31, PRPH2, POLN,
C1DP1, TWSG1, ARL15, BLMH, FOLH1, GPR4, TMEM223, RADX, RP11-471L13.3, ADAMTSL5, PUM3, EOLA1, CTD-3092A11.1, RP11-295P9.2, EPHA3, TARS3, PLPP3, ARID4A, GABRA3, TMEM150C, RP11-460N11.2, LRRC74BNL, FN3K, YES1P1, STOML1,
RP11-331G2.6, ALDH1L2, SYN3, CXXC5, ABCB7, PPWD1, LRRC10, MED29, SNAI2, YTHDC1, RBM39, SERPINE2, FAM124B, RP11-570L14.1, NANOS1, FLRT2, RP11-374M1.9, ZNF284, NR2F1, ZNF114, RPL35A, PPIC, RP1L1, MEIOB, SNX18,
FCAR, RNF8, ASZ1, MIGA1, MRPS30, RPL23AP55, RFTN2, SPOP, ATRX, ATP8B3, RP11-1021N1.1, TFPT, ZNF90, RP1-278E11.3, DCP1B, SOCS5, RP3-403A15.1, HOXA7, SMN1, TENT2, AC005094.2, TMPRSS7, RBP4, RPL21P133, RPS7P15
